GO term: establishment of protein localization to membrane
Species: Xenopus tropicalis
Database: Gene Ontology annotations
Description: The directed movement of a protein to a specific location in a membrane.
Identifier: GO:0090150
Synonyms: establishment of protein localisation in membrane; establishment of protein localization in membrane
Parent terms: is a establishment of protein localization; is a localization within membrane
Child terms with annotated genes: protein targeting to membrane (48); protein import into peroxisome membrane (3); protein insertion into membrane (33); establishment of protein localization to plasma membrane (21); establishment of protein localization to endoplasmic reticulum membrane (1); neurotransmitter receptor transport to plasma membrane (13); extraction of mislocalized protein from membrane (2); establishment of protein localization to postsynaptic membrane (12)
Aspect: biological process
Evidence codes: IEA electronic annotation

Genes annotated directly (2):
- get1 (guided entry of tail-anchored proteins factor 1): acts upstream of or within, IEA
- get3 (guided entry of tail-anchored proteins factor 3, ATPase): acts upstream of or within, IEA

Further genes annotated to more specific terms (102):
- ankrd13c (ankyrin repeat domain 13C)
- arfrp1 (ARF related protein 1)
- arl6ip1 (ARL6 interacting reticulophagy regulator 1)
- atad1 (ATPase family, AAA domain containing 1)
- atp13a1 (ATPase type 13A1)
- bcs1l (BCS1 homolog, ubiquinol-cytochrome c reductase complex chaperone)
- blzf1 (basic leucine zipper nuclear factor 1)
- camlg (calcium modulating ligand)
- chm (choroideremia (Rab escort protein 1))
- cox18 (cytochrome c oxidase assembly factor COX18)
- dnz1 (DNZDHHC/NEW1 zinc finger protein 11)
- emc10 (ER membrane protein complex subunit 10)
- emc2 (ER membrane protein complex subunit 2)
- emc3 (ER membrane protein complex subunit 3)
- emc4 (ER membrane protein complex subunit 4)
- emc6 (ER membrane protein complex subunit 6)
- emc7 (ER membrane protein complex subunit 7)
- emc8 (ER membrane protein complex subunit 8)
- emc9 (ER membrane protein complex subunit 9)
- erbin (apurinic/apyrimidinic endodeoxyribonuclease 1)
- exoc4 (exocyst complex component 4)
- fads2 (fatty acid desaturase 2)
- get4 (golgi to ER traffic protein 4)
- golga7 (golgin A7)
- golga7b (golgin A7 family member B)
- golph3 (golgi phosphoprotein 3 (coat-protein))
- golph3l (golgi phosphoprotein 3-like)
- grip1 (glutamate receptor interacting protein 1)
- grip2 (glutamate receptor interacting protein 2)
- LOC116412032
- lrrc1 (leucine rich repeat containing 1)
- lrrc7 (leucine rich repeat containing 7)
- maip1 (matrix AAA peptidase interacting protein 1)
- mmgt1 (membrane magnesium transporter 1)
- mtx1 (metaxin 1)
- mtx2 (metaxin 2)
- mtx3 (metaxin 3)
- naca (nascent polypeptide associated complex subunit alpha)
- nacad (NAC alpha domain containing)
- nomo3 (NODAL modulator 3)
- nsf (N-ethylmaleimide sensitive factor)
- oxa1l (oxidase (cytochrome c) assembly 1-like)
- pex19 (peroxisomal biogenesis factor 19)
- pex26 (peroxisomal biogenesis factor 26)
- pex3 (peroxisomal biogenesis factor 3)
- phaf1 (phagophore assembly factor 1)
- prepl (prolyl endopeptidase-like)
- rab11a (RAB11A, member RAS oncogene family)
- rab23 (RAB23, member RAS oncogene family)
- rab27a (RAB27A, member RAS oncogene family)
- rab27b (RAB27B, member RAS oncogene family)
- rab34 (RAB34, member RAS oncogene family)
- rab3gap2 (RAB3 GTPase activating non-catalytic protein subunit 2)
- rab8a (RAB8A, member RAS oncogene family)
- rilpl1 (Rab interacting lysosomal protein-like 1)
- rilpl2 (Rab interacting lysosomal protein like 2)
- rtp3 (receptor transporter protein 3)
- rtp3a.3 (receptor (chemosensory) transporter protein 3 gene A gene 3)
- rtp3b (receptor (chemosensory) transporter protein 3 gene B)
- rtp3d (receptor (chemosensory) transporter protein 3 gene D)
- rtp3e (receptor (chemosensory) transporter protein 3 gene E gene 1)
- samm50 (SAMM50 sorting and assembly machinery component)
- scrib (scribbled planar cell polarity protein)
- sec61a1 (Sec61 translocon alpha 1 subunit)
- sec61b (SEC61 translocon beta subunit)
- sec62 (SEC62 homolog, preprotein translocation factor)
- sec63 (SEC63 homolog, protein translocation regulator)
- sgta (small glutamine rich tetratricopeptide repeat co-chaperone alpha)
- srp14 (signal recognition particle 14kDa)
- srp19 (signal recognition particle 19kDa)
- srp54 (signal recognition particle 54kDa)
- srp68 (signal recognition particle 68kDa)
- srp72 (signal recognition particle 72kDa)
- srp9 (signal recognition particle 9kDa)
- srpra (SRP receptor subunit alpha)
- ssr3 (signal sequence receptor, gamma (translocon-associated protein gamma))
- stx3 (syntaxin 3)
- sys1 (Sys1 golgi trafficking protein)
- tmem111 (transmembrane protein 111)
- tmem147 (transmembrane protein 147)
- tram1 (translocation associated membrane protein 1)
- tram2 (translocation associated membrane protein 2)
- trarg1 (trafficking regulator of GLUT4 (SLC2A4) 1)
- ubl4a (ubiquitin like 4A)
- vps35 (VPS35 retromer complex component)
- vps37a (vacuolar protein sorting 37 homolog A)
- vps37b (VPS37B, ESCRT-I subunit)
- vps37d (VPS37D subunit of ESCRT-I)
- wdr83os (WD repeat domain 83 opposite strand)
- zdhhc1 (zinc finger DHHC-type containing 1)
- zdhhc12 (zinc finger DHHC-type containing 12)
- zdhhc14 (zinc finger DHHC-type containing 14)
- zdhhc15 (zinc finger DHHC-type containing 15)
- zdhhc2 (zinc finger DHHC-type containing 2)
- zdhhc20 (zinc finger, DHHC-type containing 2)
- zdhhc21 (zinc finger DHHC-type containing 21)
- zdhhc23 (zinc finger, DHHC-type containing 23)
- zdhhc24 (zinc finger, DHHC-type containing 24)
- zdhhc3 (zinc finger DHHC-type containing 3)
- zdhhc4 (zinc finger DHHC-type containing 4)
- zdhhc7 (zinc finger DHHC-type containing 7)
- zdhhc9 (zinc finger DHHC-type containing 9)
